Organism: Mus musculus
Source: MSigDB 2026.2.Mm, Mammalian Phenotype Ontology

Members (1123):
1700067K01Rik, 2310011J03Rik, 2700049A03Rik, 4933427D14Rik, 4933434E20Rik, Abi1, Actg1, Actn4, Actr8, Acvr1, Acvr1b, Acvrl1, Adam10, Adam17, Adamts3, Adamts9, Adar, Adcy9, Adgra2, Adnp, Afdn, Ago2, Aifm1, Akap13, Akap17b,
Aldh1a2, Aldh1a3, Alg10, Alg3, Alkbh1, Alx1, Alx3, Alx4, Ambra1, Amer1, Amhr2, Amn, Amt, Anapc15, Ankmy2, Ankrd17, Anks6, Ap2s1, Apaf1, Apbb2, Apc, Apex1, Aph1a, Ar, Arc,
Arfrp1, Arhgap29, Arhgap35, Arhgef7, Arid1a, Arid3a, Arid3b, Arl13b, Arl6, Armc5, Arnt, Arpc1a, Arpc5, Asf1a, Atad3a, Atmin, Atp11a, Atp1b1, Atp1b3, Atp2b1, Atp2c1, Atp6v0c, Aurkb, Auts2, Axin1,
Axin2, B4gat1, B9d1, B9d2, Bard1, Baz1b, Bbox1, Bbs4, Bcas3, Bcl10, Bcor, Bcs1l, Bicc1, Birc5, Bloc1s2, Bmp1, Bmp2, Bmp4, Bmp5, Bmp7, Bmpr1a, Bmpr2, Borcs6, Bptf, Brap,
Brca1, Brca2, Brd1, Brd2, Brk1, Brwd3, C2cd3, Cab39, Cacna1c, Calr, Casc3, Casp8, Casp9, Cbx6, Cc2d2a, Ccdc160, Ccdc40, Ccdc59, Ccdc93, Ccm2, Ccnf, Ccp110, Cdc42, Cdh1, Cdh2,
Cdh5, Cdk20, Cdk8, Cdon, Cecr2, Celsr1, Cenpa, Cenpo, Cep152, Cep164, Cep20, Cep55, Cep97, Cfap53, Cfl1, Cgn, Chchd1, Chd1, Chd7, Chd8, Chmp5, Chordc1, Chp1, Chrd, Chst11,
Chtop, Chuk, Cimap3, Cir1, Cited2, Clpx, Cluap1, Clxn, Cmip, Cnbp, Cnnm2, Col2a1, Col4a2, Col5a2, Colgalt1, Commd1, Commd9, Cops2, Cops3, Cops5, Coq6, Coq7, Cox17, Cox18, Cox7c,
Cpap, Cpox, Cpt2, Crb2, Crebbp, Crim1, Cript, Cripto, Crkl, Csde1, Cse1l, Csk, Csnk2a1, Cstf2, Ctbp2, Ctdnep1, Ctnna1, Ctnnal1, Ctnnb1, Ctu1, Cubn, Cul4b, Cul5, Cux2, Cwc22,
Cxadr, Cxxc1, Cyc1, Cyfip1, Cyp26a1, Cyp26b1, Cyp4f39, Dab2, Dact1, Dad1, Daxx, Dbn1, Dchs1, Dctn1, Dctn6, Dda1, Ddc, Ddrgk1, Ddx11, Ddx18, Ddx59, Ddx6, Deaf1, Dennd1a, Det1,
Dhx29, Dhx30, Dhx9, Dido1, Disp1, Dkk1, Dlc1, Dlg1, Dlg5, Dll1, Dll3, Dll4, Dlx5, Dlx6, Dmbt1, Dmrt2, Dnaaf2, Dnah11, Dnajc16, Dnm1, Dnm1l, Dnmt1, Dnmt3b, Dnmt3l, Dolk,
Dph1, Dph3, Dpy30, Drap1, Drgx, Dsp, Dvl2, Dync2h1, Dync2i2, Dync2li1, Dynll1, Dzip1, Ecsit, Eda, Edn1, Edn3, Ednra, Efl1, Efna5, Efnb2, Egr1, Egr2, Ehbp1, Ehbp1l1, Ehmt1,
Ehmt2, Eif4e, Eif4g2, Eipr1, Elf5, Eloa, Elof1, Elp1, Emg1, Emsy, Emx2, En1, Eng, Enpp2, Eomes, Ep300, Ep400, Epb41l5, Epcam, Epha2, Ephb4, Erbb2, Erbb3, Erf, Esr1,
Esrrb, Etl4, Ets1, Etv2, Evx1, Exoc4, Exosc1, Exosc2, Ext1, Ext2, Eya1, Ezh2, F2, F2r, F3, F5, Fadd, Faf2, Fam32a, Fastkd5, Fat4, Fbln1, Fbxl19, Fbxl5, Fbxw7,
Fdft1, Fdxr, Fen1, Ferd3l, Fermt2, Fgd5, Fgf10, Fgf16, Fgf3, Fgf4, Fgf8, Fgfr1, Fgfr2, Fhod3, Fkbp10, Fkbp1a, Fkbp8, Fktn, Flcn, Flnc, Flrt3, Flvcr2, Fn1, Folr1, Foxa2,
Foxb1, Foxc1, Foxc2, Foxd3, Foxf1, Foxg1, Foxh1, Foxi3, Foxj1, Foxn1, Foxo1, Foxp4, Frem2, Frs2, Fscn1, Fstl1, Furin, Fut8, Fuz, Fxn, Fzd3, G6pdx, Gas1, Gas2l2, Gata1,
Gata3, Gata4, Gata6, Gatad2a, Gbx2, Gclc, Gcm1, Gcm2, Gcn1, Gcsh, Gdf11, Gdf3, Gdf5, Gen1, Gfra1, Gins1, Gjb2, Gldc, Gli2, Gli3, Glmn, Glrx3, Gm20517, Gm42742, Gmeb2,
Gnb1, Gnb1l, Gne, Gng5, Gnpnat1, Got2, Gpatch8, Gpi1, Gpr161, Gpx4, Grb2, Greb1l, Grem1, Grhl2, Grhl3, Grip1, Gt(ROSA)26Sor, Gtf2i, Gtf2ird1, Gtpbp8, Gxylt1, H13, H2-Oa, Hacd2, Hand1,
Hand2, Hars2, Has2, Hcfc1r1, Hdac7, Hectd1, Hes1, Hes7, Hesx1, Hgs, Hhat, Hhex, Hhip, Hibch, Hif1a, Hipk1, Hipk2, Hira, Hlcs, Hnf1b, Hnf4a, Hoxa1, Hoxa2, Hoxa3, Hoxb1,
Hoxb13, Hoxb2, Hoxd13, Hsd17b12, Hsd17b7, Hsp90ab1, Hsp90b1, Htt, Hus1, Huwe1, Hyal2, Ift122, Ift140, Ift172, Ift25, Ift43, Ift46, Ift56, Ift57, Ift88, Ilk, Incenp, Inhba, Inpp5e, Ints10,
Ints15, Intu, Invs, Ipmk, Ipo11, Ipo9, Irf6, Isca1, Isl1, Isyna1, Itga5, Itgav, Itgb1, Itgb8, Itpk1, Jag1, Jag2, Jak3, Jarid2, Jun, Junb, Kansl3, Kat2a, Kat6a, Kat7,
Katnb1, Kcnh2, Kctd5, Kdm1a, Kdm2a, Kdm2b, Kdm6a, Kdm8, Kdr, Kif16b, Kif3a, Kif3b, Kif7, Kifbp, Kit, Kitl, Klf2, Kmt2a, Kmt2b, Kras, Krit1, Krt14, L3mbtl2, Lama5, Lamc1,
Lamtor2, Laptm4b, Larp7, Lasp1, Lats2, Lbx1, Ldb1, Lefty2, Lemd2, Lep, Lfng, Lhfpl2, Lhx1, Lias, Lims1, Lin9, Lipt2, Llgl1, Lmo2, Lmo4, Lmx1a, Lmx1b, Lrp1, Lrp2, Lrp4,
Lrp6, Ltbp1, Luzp1, Lztfl1, Lzts2, Mab21l2, Macf1, Mad2l1, Mafb, Map2k1, Map3k4, Map3k7, Map4k4, Mapk7, Marcks, Marcksl1, Mars2, Max, Mbd4, Mbd6, Mcrs1, Mdfi, Mdga2, Mdh1, Mdh2,
Mdm2, Mdm4, Mecom, Med1, Med11, Med12, Med23, Med24, Med28, Med31, Mef2c, Men1, Mesd, Mesp1, Mesp2, Metap2, Mettl3, Mga, Mgat1, Mib1, Mixl1, Mks1, Mllt10, Mnat1, Mob4,
Morc2a, Mrpl22, Mrpl3, Mrpl41, Mrpl44, Mrps18c, Mrps22, Mrps25, Mrtfb, Msgn1, Msl1, Msx1, Mtch2, Mthfd1, Mthfd1l, Mtor, Mtpap, Mttp, Mtx2, Myb, Mybphl, Myc, Mycn, Myf5, Myf6,
Myl1, Myo10, Myo18a, Myo9a, N6amt1, Nalcn, Nanog, Nars2, Nat2, Nbn, Ncapg2, Nckap1, Ncstn, Ndrg3, Ndufa11, Ndufa9, Ndufb5, Ndufs8, Nedd4, Nf1, Nf2, Nfatc1, Nfe2l1, Nkx2-5, Nkx3-2,
Nle1, Nmnat2, Noa1, Nodal, Nog, Notch1, Noto, Npat, Npm2, Nr2f2, Nr4a3, Nr5a1, Nr6a1, Nrarp, Nrp1, Nsd1, Nsmce2, Nubp2, Nufip2, Numb, Nup133, Nup50, Nup54, Nusap1, Nxn,
Ofd1, Opa1, Osr1, Otulin, Otx2, Ovol2, P4ha1, Pabir1, Pak2, Pak4, Palb2, Palld, Patz1, Pax1, Pax2, Pax3, Pax8, Pax9, Paxip1, Pbx1, Pccb, Pcgf1, Pcgf6, Pcnp, Pcnt,
Pcsk5, Pcsk6, Pdgfc, Pdgfra, Pdhb, Pdpk1, Pdzk1, Pes1, Pgap1, Pgap2, Pgm1, Pgp, Phactr4, Phgdh, Phox2b, Pibf1, Picalm, Pierce1, Piezo1, Pigq, Pik3c3, Pik3ca, Pip5k1c, Pisd, Pitx1,
Pitx2, Pkd1, Pkd2, Pkdcc, Pkm, Pkmyt1, Pkn2, Pknox1, Plagl1, Plk4, Plod3, Plpp3, Plxnb2, Plxnd1, Pmm2, Pnn, Pnpla6, Pofut1, Pofut2, Poglut1, Polb, Pold1, Pold3, Pole2, Pole4,
Polr1d, Polr2e, Por, Porcn, Pot1b, Ppfibp1, Ppm1b, Ppox, Ppp1r35, Ppp1r8, Ppp2ca, Pprc1, Prdm1, Prdm15, Prickle1, Prim1, Prkar1a, Prkci, Prmt1, Prrc2b, Prrc2c, Prrx1, Psen1, Psmg1, Psph,
Ptch1, Pten, Ptf1a, Ptk2, Ptk7, Ptpmt1, Ptpn11, Ptpn12, Ptpn9, Pxn, Pygo2, Qki, Rab10, Rab11a, Rab23, Rab34, Rab6a, Rac1, Rack1, Rad17, Rad51, Rad51d, Rad54l2, Rad9a, Rad9b,
Raf1, Rala, Ramac, Ranbp1, Rangap1, Rapgef1, Rapgef2, Rasa1, Rax, Rbbp4, Rbbp8, Rbl2, Rbm12, Rbm14, Rbm22, Rbm3, Rc3h1, Rdh10, Reck, Rere, Rest, Ret, Rev3l, Rexo1, Rfx3,
Rfx4, Rgl1, Rgma, Rheb, Ripk4, Ripply2, Ripply3, Rnaseh2b, Rnf111, Rnf2, Robo2, Robo3, Ror2, Rpgrip1l, Rpl10a, Rpl38, Rprd2, Rps27, Rps6ka6, Rps7, Rraga, Rrn3, Rspo2, Rtel1, Rttn,
Runx1, Rxra, Rybp, S100a8, Sall2, Sall4, Sass6, Satb2, Sbds, Scarb1, Scn5a, Scnn1a, Sco2, Scrib, Scube1, Scx, Sdhaf2, Sec23a, Sec24b, Sema3e, Sepsecs, Serpinb5, Serpinh1, Sestd1, Set,
Setd2, Setd5, Sfmbt2, Sfn, Sfr1, Sh3pxd2a, Sh3pxd2b, Shb, Shh, Shroom3, Sinhcaf, Sirt1, Six1, Six3, Ska2, Ski, Skic3, Slc20a2, Slc25a1, Slc25a11, Slc25a19, Slc25a20, Slc25a32, Slc30a9, Slc31a1,
Slc34a2, Slc35b4, Slc39a4, Slc40a1, Slc8a1, Smad1, Smad2, Smad4, Smad5, Smad7, Smarcc1, Smg5, Smg9, Smn1, Smo, Snai2, Snrnp40, Snx13, Snx3, Sowahb, Sox10, Sox17, Sox2, Sox4, Sp1,
Sp2, Sp8, Specc1l, Spint2, Sptan1, Sptssa, Srd5a3, Srf, Ss18, Ssbp3, Ssr2, St14, Stat3, Stil, Stip1, Stk11, Stk35, Strap, Strip1, Strn3, Stt3b, Sufu, Sumo2, Supt20, Supv3l1,
Suz12, Syf2, T, Tacc3, Taf10, Taf12, Taf13, Taf5, Tal1, Tbc1d32, Tbr1, Tbx1, Tbx15, Tbx18, Tbx2, Tbx20, Tbx3, Tbx4, Tbx6, Tcf15, Tcf7l1, Tcf7l2, Tcof1, Tctn1, Tctn2,
Tctn3, Tdg, Tecr, Tedc2, Tek, Tenm4, Tent5c, Terc, Tet1, Tfam, Tfap2a, Tfap2c, Tfb1m, Tfg, Tfrc, Tgds, Tgfb1, Tgfb2, Tgfb3, Tgfbr1, Thbd, Timm22, Tjp1, Tjp2, Tln1,
Tlx2, Tmed2, Tmem107, Tmem132a, Tmem231, Tmem67, Tmem70, Tmod1, Tnnt2, Togaram1, Tomm70a, Tpk1, Tpt1, Traf3ip1, Traf4, Traf6, Traip, Trim28, Trim33, Trim45, Trim59, Trim71, Trit1, Trp53, Trp53bp2,
Trp63, Trpm6, Trrap, Tsc1, Tsc2, Tsg101, Tsix, Ttbk2, Ttc21b, Ttn, Tulp3, Twist1, Twsg1, Txn2, Txnrd1, Uba3, Ubc, Ube2f, Ube2m, Ubiad1, Ubr2, Ubr5, Ubtf, Ufsp2, Ugdh,
Uggt1, Uhrf1, Unc5b, Uqcc3, Uqcr10, Urm1, Usb1, Usp39, Usp9x, Utp4, Vangl2, Vax1, Vcan, Vcl, Vegfa, Vezf1, Vhl, Vit, Vps26a, Vps41, Vrtn, Wasf2, Washc4, Wasl, Wdpcp,
Wdr11, Wdr19, Wdr25, Wdr35, Wee1, Wls, Wnt1, Wnt3, Wnt3a, Wnt4, Wnt5a, Wnt7a, Wnt9b, Wt1, Xbp1, Xist, Xpnpep1, Xpo1, Xpo5, Xrcc1, Xrcc2, Xrn1, Yap1, Ybx1, Ylpm1,
Yy1, Zbtb17, Zc3h11a, Zc3h4, Zdhhc15, Zeb1, Zeb2, Zfp148, Zfp36l1, Zfp568, Zfp710, Zfp949, Zfr, Zic2, Zic3, Zic5, Zmiz1, Zmym2, Zmynd11, Znhit1, Znhit2, Znrf3, Zwint

Set: MP_ABNORMAL_EMBRYONIC_TISSUE_MORPHOLOGY
any structural anomaly of the embryonic tissue part of the whole embryo
Exact source: MP:0002085
